Set: Iodine
Species: Homo sapiens
Database: Harmonizome dataset CTD Gene-Chemical Interactions
Description: A monoatomic iodine that has formula I. (Chemical Entities of Biological Interest Ontology, CHEBI_33115)
Link: http://ctdbase.org/detail.go?type=chem&acc=D007455
Set type: chemical
Association: gene-chemical associations by manual literature curation
Measurement: association by literature curation

Genes (17):
BAX, BCL2, CASP3, CLCN5, CLDN5, DIO1, FOS, IL2, JUN, NR1I3, OCLN, SLC5A5, TF, TFRC, TJP1, TNF, TSHB
